Organism: Homo sapiens
Source: Enrichr library COVID-19 Related Gene Sets 2021
Set type: gene sets from coronavirus studies: infection signatures, host interactors and screen hits
Resource: https://maayanlab.cloud/covid19/

Genes (454):
MOSPD1, SIRT1, NCOA3, CDC50A, BEX2, MSMO1, NDUFA5, IL6, FBN2, ZFP36, SNAPC1, ZC3H12C, ELL2, ADO, DACT1, RSF1, FEZ2, LRRC58, ZDBF2, CPD, PCYOX1, BACH1, CXCL5, DTWD1, MDFIC,
TMED7, ZNF37A, FAM91A1, DUSP5, CSNK1G3, FGD6, RPL15, AFF4, TNFRSF9, IDH1, ASPH, OSBPL8, SLC39A8, IGFBP1, BIRC3, ATP2B4, TM4SF1, CCDC71L, PPP1R15B, IBTK, PFKFB2, GOLGA8B, CLDN12, MKLN1, EIF1,
ADAM17, TGM2, SEPSECS, TWSG1, MCL1, MUC1, LRP12, ACE2, GBP3, LAMA3, DGKE, ABLIM3, YIPF4, RBM7, RARRES1, PLOD2, STXBP5, IRAK2, LCOR, YAF2, RASSF8, PPP1R3B, ZNF558, RASA1, BCL3,
SMAD4, TNFAIP2, GHITM, DPY19L4, SEC62, NFIB, DOCK4, RND3, ITGB1, LIN7C, ATXN1, SLC7A11, SERPINB8, PNRC1, CCL20, KRAS, ACSL3, SEL1L, EFEMP1, SKAP2, CD2AP, ASAH1, MR1, CADPS2, RAP1B,
SLFN5, REEP3, GABRA5, RBMS1, SLC16A4, PLEKHG6, TMEM106B, TNFSF14, FAM217B, OSMR, PTP4A2, KDSR, LHFPL2, IFI16, EEF1A1, LYSMD3, MET, TXNRD1, MBP, CUL4B, CLGN, MIER3, COG6, SPRED1, RSL24D1,
MED13, HMGCR, CMTM6, SLC25A36, ERLEC1, GBP2, SERPINB9, SLC38A1, ARF4, SNX10, CA8, ZFAND6, COMMD8, LRIF1, EREG, CCNL1, YPEL5, CLDN1, CXCL1, NFKBIZ, TFPI2, SRI, BNIP2, GOPC, SCARB2,
TGFBR1, ANGEL2, PTX3, SDC4, OTUD6B, STRIP2, CXCL3, PCMTD2, STAT1, CLINT1, TDP2, SLC6A15, LIPA, MOB1B, TANK, DPH3, BTG1, NRP1, UBLCP1, SAT1, PLAU, WSB1, SLC44A1, SAA1, ETNK1,
NFKBIA, DLC1, CDCP1, FGF2, LAMP2, PLEKHA3, SKIL, ACTR6, KATNBL1, KLHL24, KYNU, PGAP1, ZRANB2, NCOA7, RICTOR, PDP1, STYX, RAP2C, IDI1, CEBPD, NTN4, YIPF5, SAA2, STOM, CYP1B1,
NFKB2, ATP2B1, AKAP9, ITCH, MBNL2, CFB, B4GALT1, GPR137B, EDEM1, SLC30A7, OSTM1, SLC2A3, SBSPON, SERP1, DNAJB9, CTSO, CTBS, DNAJC12, RAI14, SOX4, ANKRD29, PRRX2, OTUD1, SDCBP, IFRD1,
UBE2L6, PNPLA8, OSGIN2, ICAM1, GJA1, LMAN1, CXCL2, SLCO2B1, UTY, GPCPD1, FAM3C, FNDC3B, SGTB, SCD, IRS2, WTAP, TCP11L2, HSPA5, TLCD2, RRM2B, PHLDB2, CRIPT, CREBRF, EDEM3, MCFD2,
CLIC4, LPIN1, HHIPL2, DMXL1, ZBTB41, ITGA2, CLCN3, RMND5A, CCNG2, TNPO1, ARL5A, FLRT3, GABRB3, DPH5, CCNT2, IMPA1, CCL2, SERINC1, STC1, YWHAZ, MTMR6, PTK2B, BET1, HIF1A, TMX3,
NEK7, GFPT2, PPIP5K2, PRUNE2, ZNF606, IL18, PDE4D, TMX1, CD164, HSPA13, GLRX, N4BP2, DDX60L, GOLT1B, LSM12, MAP4K3, SAV1, STK17A, PLA2G4C, CEBPB, PAPPA, CDK7, TCEA1, TDO2, HS2ST1,
NPC1, MIER1, EFNA1, JMY, UHMK1, LCN2, CD47, INSIG1, RIOK3, IL13RA1, RUNX2, TMEM38B, KLHL8, NAMPT, SRGN, MMGT1, ABCA1, NPHS1, SSR1, BTG3, SERPINE2, ZFAND5, NAP1L1, AHR, MAFF,
CDC42SE2, LRP11, HSD17B12, ASS1, ZDHHC2, FOXN2, SCAMP1, TMEM41B, CREG1, NNMT, RB1CC1, LAMP3, TGFBI, ZNF260, UBE2H, MARCKS, SCOC, VLDLR, NABP1, RNF145, EXOC5, DKK1, PMAIP1, NBR1, TRUB1,
SEC24A, LBP, XPOT, B2M, IRF1, LYPLA1, PTGES, TSNAX, STEAP2, RAB33B, ZC3H12A, FKBP14, SPTSSA, TMEM167A, WDR17, PIKFYVE, CYP51A1, KDM5B, SOCS3, C1S, BNIP3L, IL1RAP, SPCS3, IFNGR1, DSG2,
PCMTD1, TAF9B, GCH1, LACTB, PTGS2, PHLDA1, SEMA3C, SAMD8, RHOQ, PROS1, XIAP, SOD2, CHMP2B, ARL5B, SLC38A2, LTBP2, RPP14, UBE2E1, RSPO3, IL6ST, TWF1, TNFAIP3, SLC7A2, EPAS1, PLEKHA8,
PTP4A1, TOB1, ITGAV, RAB8B, SLCO4C1, HINT3, RFXAP, ARRDC3, APOL6, CD55, PLD1, PTPN12, NUFIP2, SOS2, GDPD1, ESCO1, TMEM165, LGSN, STARD4, RFK, NFKB1, DRAM1, BMPR2, ARL6IP5, NAA30,
CLIP4, RYBP, EIF3E, B4GALT5, ACSL4, TP53INP1, IL15, THAP5, MAP1LC3B, SMAD5, OGFRL1, IPMK, CPNE8, ZNF770, RAB5A, RPL39, PRKAA2, HYCC1, CEP170, AZI2, CCNT1, MAN1A2, HBP1, MAP1B, DENND4C,
APPBP2, PIK3C2A, SGK1, TFPI

Gene list: 500 genes up-regulated by SARS-CoV-2 in A549-ACE2 cells from GSE154613 loperamide
Study: GSE154613
